CecR iModulon
Escherichia coli K-12 MG1655, iModulonDB, dataset precise278

Regulator: CecR
Function: Related to antibiotic sensitivity
Category: Stress Response
Overlap with the known regulon: precision 100%, recall 100%
Method: independent component analysis of an RNA expression compendium
Expression variance explained: 0.01%

Member genes:
- ybhF (b0794): putative ABC exporter ATP binding subunit [Defense mechanisms]
- ybhR (b0792): putative ABC exporter membrane subunit YbhR [Defense mechanisms]
- ybhS (b0793): putative ABC exporter membrane subunit YbhS [Defense mechanisms]
- ybhG (b0795): HlyD_D23 family protein YbhG [Cell wall/membrane/envelope biogenesis]
- cecR (b0796): DNA-binding transcriptional dual regulator CecR [Transcription]
